Organism: Homo sapiens
Source: ChEA3 tissue library, lymphatic
Content: genes co-expressed with the factor in samples of this tissue

Co-expressed genes (300):
CTD-2192J16.17, ZNF225, ZFP30, ZNF136, PGM5P2, TRIM72, GDPGP1, ZNF713, ZBTB8B, SYT5, ARMC9, ZNF570, CYP20A1, FAM227A, RP11-307A17.2, ZNF382, ZFP82, RP11-44F14.1, HNRNPA1P54, ZFP14, OPHN1, TUBD1, MGAT4C, TSPAN10, RP11-2I17.1,
ZNF490, SLC35E3, RP11-286N22.8, RP11-354K4.1, ZNF793, GALR1, ETFBKMT, NKAP, ACOXL, NANOG, FAM221A, ZNF273, DOC2A, AC010287.1, ABRAXAS1, RASL10B, LLNLF-187D8.1, SLITRK5, ZBTB8A, MRPL42, ZNF426, CDH7, CSPG4P12, CMSS1, NME6,
RP11-74M13.4, FAM204A, CTD-2521M24.4, HYPK, MIER1, GUSBP3, CYP27C1, TMEM145, DISP2, TSLIG1, SAG, LRTOMT, CDKL5, THOC5, CIMIP5, SLC36A2, SMAD2, CFAP97D1, KIN, ZFP42, ZNF26, TPH1, KRABD5, PPIL6, ZNF674,
ZNF714, RP11-503N18.5, OR51E2, PFN1P2, TAS2R4, GLB1L3, LRRD1, CATSPER2, ABCB9, METTL2B, MPV17L, FOXL2NB, CCDC30, TYRO3, RP11-1016B18.1, IYD, PTENP1, LRAT, OLA1P3, RAD51B, ADAMTSL3, NUBPL, ALG11, PCDHGB6, KIAA2012,
PCDHA4, RP11-44M6.3, FBXO48, RIMS2, LRRC57, ZNF766, UPF2, CTD-2554C21.2, ILDR1, ZNF791, RP11-339B9.1, AC010886.2, PPP5D1P, RP11-566K19.12, VPS53, AC019109.1, ZSCAN5A, CFAP221, E2F3P2, LYRM7, SLC28A2, CHURC1-FNTB, SLC16A7, RP1-296G17.3, COL28A1,
RP11-809N15.3, ZNF546, RDH13, SNAPC3, ZNF493, SPATA31A7, SYNPO2L, AC016712.1, ZNF268, TRIM73, LDHBP1, PTGR2, CCDC122, TUT4, ANKRD36, KCNA7, RP11-346I3.2, ZNF567, TRPM7, RP11-586D19.1, NMNAT1, AC009967.3, TFAP4, KATNAL2, ZNF226,
PMCHL1, ZNF549, ELMOD3, ATAD3C, CTD-2369P2.10, RSKR, PALS2, RP11-209M4.1, RP11-583F2.1, ZNF141, DNAL1, MRPS17P1, HERC2P5, YWHAQP5, HERC2P8, PCYT1B, METTL21A, TERB1, MTND2P12, LA16C-431H6.6, MAPKAPK5, MED15P9, C2CD3, TMEM78, SHISA9,
PDE6A, CTC-539A10.7, ENSAP1, ZNF544, KCNK12, TSSC2, ZNF774, RPS20P22, RSPH3, KIF6, ZNF556, CCNB3P1, RAD54L2, MGC2752, RPL13AP6, TCEANC, FSIP2, HMGB1P21, NCOR1, B3GALNT2, ANKRD36B, ZNF790, CFAP107, PCDHGA8, SPINK9,
HAP1, ZNF667, TBC1D7, WTIP, SLC19A4P, RP11-382D8.5, RP1-34L19.1, RBM22P2, CDV3P1, NRIP2, HMGB1P39, MRLN, ZRANB3, CRX, C12orf43, LCTL, TMEM67, AC074019.2, RP11-270M14.1, ZNF846, RP11-77H9.1, ZNF814, ZNF257, RP11-347C12.3, TRMT9B,
TVP23C, ZNF780B, EFCAB5, ZNF347, ZNF555, VPS26AP1, PEX1, RP11-473P24.2, RP11-617J18.1, BSND, BNIP3P28, CYP4F8, CDHR4, RPS6P20, AC073065.3, EFHB, SCAND2P, TMPRSS11BNL, RP1-3E10.2, GFI1B, RP11-208P4.1, CCDC90B, UBXN2A, DNAJC17, AC012454.4,
AL360294.1, ZNF576, HSPE1P10, SACK1F, RP11-310N16.1, RAD51C, RPS3AP35, TBC1D32, BNIP3P37, TNNT2, XXBAC-BCX105G6.12, TRMT2B, DDX50P1, NOS1, ICA1L, ZNF431, CTD-2206N4.4, AL354828.1, ZNF461, ANKRD26, TTC19, ZNF90P2, FAM228B, RBFOX3, CRPPA,
ACOT11, MOK, XPNPEP3, SMIM31, ZNF765, POU5F1B, PACRGL, BEND2, DIRAS2, TTC21B, PCDHA9, ASTN2, ZNF121, HYLS1, MTND4P30, ZNF143, ZNF543, RP11-365F18.3, ZNF70, PIAS2, RP3-340H11.2, ZNF677, NRDE2, HNRNPA1P40, ZNF234

Transcription factor: ZNF283 (zinc finger protein 283)
